positive regulation of early endosome to late endosome transport
Gallus gallus, Gene Ontology annotations

Any process that activates or increases the frequency, rate or extent of early endosome to late endosome transport.

Identifier: GO:2000643
Parent terms: is a positive regulation of intracellular transport; is a regulation of early endosome to late endosome transport
Regulates: positively regulates early endosome to late endosome transport
Aspect: biological process
Evidence codes: IBA biological aspect of ancestor; IEA electronic annotation

Genes annotated directly (8):
- DAB2 (DAB adaptor protein 2): involved in, IEA
- EZR (ezrin): involved in, IBA; IEA
- MSN (moesin): involved in, IBA; IEA
- NF2 (neurofibromin 2): involved in, IBA
- NF2L (neurofibromin 2-like): involved in, IBA
- PTPN23 (protein tyrosine phosphatase, non-receptor type 23): involved in, IEA
- RAB21 (RAB21, member RAS oncogene family): involved in, IEA
- RDX (radixin): involved in, IBA; IEA
